# positive regulation of protein binding (GO:0032092)

Organism: Mus musculus
Source: miEAA, GO Annotations indirect mature

microRNAs (130):
- mmu-miR-129-2-3p
- mmu-miR-687
- mmu-miR-544-5p
- mmu-miR-568
- mmu-miR-883a-3p
- mmu-miR-200b-3p
- mmu-miR-125b-2-3p
- mmu-miR-3085-3p
- mmu-miR-141-3p
- mmu-miR-1904
- mmu-miR-302b-3p
- mmu-miR-150-5p
- mmu-miR-1954
- mmu-miR-155-5p
- mmu-miR-5107-5p
- mmu-miR-466m-3p
- mmu-miR-410-3p
- mmu-miR-378b
- mmu-miR-590-3p
- mmu-miR-210-3p
- mmu-miR-294-3p
- mmu-miR-135a-5p
- mmu-miR-466o-3p
- mmu-miR-5125
- mmu-miR-344e-3p
- mmu-miR-362-5p
- mmu-miR-883b-3p
- mmu-miR-758-3p
- mmu-let-7b-5p
- mmu-miR-200a-3p
- mmu-miR-511-3p
- mmu-miR-6365
- mmu-miR-362-3p
- mmu-miR-16-5p
- mmu-miR-3470b
- mmu-miR-876-5p
- mmu-miR-703
- mmu-miR-301b-3p
- mmu-miR-425-5p
- mmu-miR-741-3p
- mmu-miR-709
- mmu-miR-34a-5p
- mmu-miR-30e-5p
- mmu-miR-10a-5p
- mmu-miR-19b-3p
- mmu-miR-291a-3p
- mmu-miR-132-3p
- mmu-miR-344d-3p
- mmu-miR-302d-3p
- mmu-miR-449a-5p
- mmu-miR-1195
- mmu-miR-335-3p
- mmu-miR-34c-5p
- mmu-miR-6951-3p
- mmu-miR-467f
- mmu-miR-344-3p
- mmu-miR-298-5p
- mmu-miR-203-3p
- mmu-miR-669b-5p
- mmu-miR-24-2-5p
- mmu-miR-302a-3p
- mmu-miR-339-5p
- mmu-miR-297a-5p
- mmu-miR-295-3p
- mmu-miR-541-5p
- mmu-miR-804
- mmu-miR-106b-5p
- mmu-miR-466i-3p
- mmu-miR-544-3p
- mmu-miR-205-5p
- mmu-miR-106a-5p
- mmu-miR-3089-5p
- mmu-miR-24-3p
- mmu-miR-146a-5p
- mmu-miR-329-3p
- mmu-miR-7116-3p
- mmu-miR-449c-5p
- mmu-miR-466c-5p
- mmu-miR-15a-5p
- mmu-miR-3061-3p
- mmu-miR-149-5p
- mmu-miR-449b
- mmu-miR-7073-3p
- mmu-miR-129-1-3p
- mmu-miR-7b-5p
- mmu-miR-324-3p
- mmu-miR-129b-5p
- mmu-miR-5135
- mmu-miR-181a-5p
- mmu-miR-3064-5p
- mmu-miR-1b-3p
- mmu-miR-1948-3p
- mmu-miR-20a-5p
- mmu-miR-466b-5p
- mmu-miR-1897-5p
- mmu-miR-335-5p
- mmu-miR-3087-3p
- mmu-miR-665-3p
- mmu-miR-27a-3p
- mmu-miR-3471
- mmu-miR-669f-3p
- mmu-miR-466q
- mmu-miR-10b-5p
- mmu-miR-1264-3p
- mmu-miR-340-5p
- mmu-miR-3473c
- mmu-miR-22-5p
- mmu-miR-743a-3p
- mmu-miR-466o-5p
- mmu-miR-9-5p
- mmu-miR-124-3p
- mmu-miR-105
- mmu-miR-743b-3p
- mmu-miR-122-5p
- mmu-miR-501-5p
- mmu-miR-34b-5p
- mmu-miR-3084-3p
- mmu-miR-1192
- mmu-miR-224-5p
- mmu-miR-26a-5p
- mmu-miR-495-3p
- mmu-miR-706
- mmu-miR-1892
- mmu-miR-5127
- mmu-miR-217-5p
- mmu-miR-669c-3p
- mmu-miR-17-5p
- mmu-miR-466f-3p
- mmu-miR-3110-5p
- mmu-miR-129-5p
